Organism: Rattus norvegicus
Source: miEAA, MirGeneDB node family precursor

microRNAs (14):
- rno-mir-126a
- rno-mir-15a
- rno-mir-15b
- rno-mir-16
- rno-mir-195
- rno-mir-196a
- rno-mir-196b-1
- rno-mir-196b-2
- rno-mir-196c
- rno-mir-322-1
- rno-mir-322-2
- rno-mir-497
- rno-mir-503-1
- rno-mir-503-2

microRNA set: Olfactores
